peptidase complex
Canis lupus familiaris, Gene Ontology annotations

A protein complex which is capable of peptidase activity.

Identifier: GO:1905368
Synonyms: protease complex
Parent terms: is a catalytic complex
Child terms with annotated genes: SAGA complex (24); m-AAA complex (2); serine-type peptidase complex (11); endopeptidase complex (97)
Aspect: cellular component
Evidence codes: IEA electronic annotation

Genes annotated directly: part of, IEA (7):
DMWD, ERAP1, FAP, TRIM27, USP1, USP12, WDR20

Further genes annotated to more specific terms (123):
- PSMA7 (proteasome 20S subunit alpha 7)
- PAAF1 (proteasomal ATPase associated factor 1)
- PSMC1 (proteasome 26S subunit, ATPase 1)
- A0A8I3NL89
- PRICKLE1 (prickle planar cell polarity protein 1)
- A0A8I3QBV3
- TADA1 (transcriptional adaptor 1)
- PSMB9 (proteasome 20S subunit beta 9)
- TADA3 (transcriptional adaptor 3)
- SPCS1 (signal peptidase complex subunit 1)
- SPCS3 (signal peptidase complex subunit 3)
- A0A8I3PYH6
- LOC102152879 (proteasome subunit alpha type-1-like)
- PSMA8 (proteasome 20S subunit alpha 8)
- LOC100686569 (proteasome subunit alpha type-6-like)
- PSMD12 (proteasome 26S subunit, non-ATPase 12)
- TAF9 (TATA-box binding protein associated factor 9)
- PSMB8 (proteasome 20S subunit beta 8)
- A0A8I3PDH7
- A0A8I3NWS9
- IMMP1L (inner mitochondrial membrane peptidase subunit 1)
- PSMD9 (proteasome 26S subunit, non-ATPase 9)
- PSMB2 (proteasome 20S subunit beta 2)
- A0A8I3RZF2
- SUPT7L (SPT7 like, STAGA complex subunit gamma)
- CFLAR (CASP8 and FADD like apoptosis regulator)
- PSMD14 (proteasome 26S subunit, non-ATPase 14)
- TADA2B (transcriptional adaptor 2B)
- TAF6L (TATA-box binding protein associated factor 6 like)
- PSMC2 (proteasome 26S subunit, ATPase 2)
- ADRM1 (ADRM1 26S proteasome ubiquitin receptor)
- A0A8I3PJW0
- THBD (thrombomodulin)
- CAPNS1 (calpain small subunit 1)
- UBR1 (ubiquitin protein ligase E3 component n-recognin 1)
- PSME4 (proteasome activator subunit 4)
- PIGK (phosphatidylinositol glycan anchor biosynthesis class K)
- A0A8I3S6T2
- TRRAP (transformation/transcription domain associated protein)
- UBQLN4 (ubiquilin 4)
- PSMB5 (proteasome 20S subunit beta 5)
- A0A8I3P4P9
- PMPCA (peptidase, mitochondrial processing subunit alpha)
- SUPT20H (SPT20 homolog, SAGA complex component)
- A0A8I3PTK5
- PSMD13 (proteasome 26S subunit, non-ATPase 13)
- A0A8I3N4M9
- ZFAND2A (zinc finger AN1-type containing 2A)
- PSMB10 (proteasome 20S subunit beta 10)
- A0A8I3P6M7
- PSMB11 (proteasome subunit beta 11)
- SEM1 (SEM1 26S proteasome subunit)
- PSMD3 (proteasome 26S subunit, non-ATPase 3)
- GPAA1 (glycosylphosphatidylinositol anchor attachment 1)
- A0A8I3NBW8
- PSME1 (proteasome activator subunit 1)
- LOC100687152 (26S proteasome regulatory subunit 6A-like)
- PSMD7 (proteasome 26S subunit, non-ATPase 7)
- LOC100688271 (transcription and mRNA export factor ENY2-like)
- AFG3L2 (AFG3 like matrix AAA peptidase subunit 2)
- A0A8I3NES4
- A0A8I3QYB4
- PSMD2 (proteasome 26S subunit ubiquitin receptor, non-ATPase 2)
- PMPCB (peptidase, mitochondrial processing subunit beta)
- VCP (valosin containing protein)
- PSMA4 (proteasome 20S subunit alpha 4)
- A0A8I3S3W4
- PSME2 (proteasome activator subunit 2)
- PSMB1 (proteasome 20S subunit beta 1)
- ZFAND2B (zinc finger AN1-type containing 2B)
- PSMB3 (proteasome 20S subunit beta 3)
- SEC11C (SEC11 homolog C, signal peptidase complex subunit)
- A0A8I3MN19
- PSMC4 (proteasome 26S subunit, ATPase 4)
- SUPT3H (SPT3 homolog, SAGA and STAGA complex component)
- FADD (Fas associated via death domain)
- CAPN2 (calpain 2)
- PSMA5 (proteasome 20S subunit alpha 5)
- A0A8I3RWS2
- PSMA3 (proteasome 20S subunit alpha 3)
- A0A8I3NQP5
- A0A8I3NBV3
- SGF29 (SAGA complex associated factor 29)
- PSMD1 (proteasome 26S subunit, non-ATPase 1)
- KAT2A (lysine acetyltransferase 2A)
- LOC119879604 (proteasome subunit alpha type-1-like)
- A0A8I3PX29
- IMMP2L (inner mitochondrial membrane peptidase subunit 2)
- PIGU (phosphatidylinositol glycan anchor biosynthesis class U)
- PSME3 (proteasome activator subunit 3)
- PSMD10 (proteasome 26S subunit, non-ATPase 10)
- PSMD6 (proteasome 26S subunit, non-ATPase 6)
- PSMD11 (proteasome 26S subunit, non-ATPase 11)
- A0A8I3S383
- PSMC5 (proteasome 26S subunit, ATPase 5)
- PSMB4 (proteasome 20S subunit beta 4)
- CASP9 (caspase 9)
- A0A8I3Q3D9
- PSMB7 (proteasome 20S subunit beta 7)
- CASP2 (caspase 2)
- TAF6 (TATA-box binding protein associated factor 6)
- PSMA2 (proteasome 20S subunit alpha 2)
- ATXN7L3 (ataxin 7 like 3)
- PIGS (phosphatidylinositol glycan anchor biosynthesis class S)
- SPG7 (SPG7 matrix AAA peptidase subunit, paraplegin)
- A0A8I3NLR5
- A0A8I3MFE6
- PSMD4 (proteasome 26S subunit ubiquitin receptor, non-ATPase 4)
- A0A8I3MY25
- TAF10 (TATA-box binding protein associated factor 10)
- UQCRC1 (ubiquinol-cytochrome c reductase core protein 1)
- PSMC3 (proteasome 26S subunit, ATPase 3)
- PIGT (phosphatidylinositol glycan anchor biosynthesis class T)
- SPCS2 (signal peptidase complex subunit 2)
- PSMA1 (proteasome 20S subunit alpha 1)
- PSMB6 (proteasome 20S subunit beta 6)
- A0A8I3MRH1
- PSMD8 (proteasome 26S subunit, non-ATPase 8)
- ENY2 (ENY2 transcription and export complex 2 subunit)
- SEC11A (SEC11 homolog A, signal peptidase complex subunit)
- CRADD (CASP2 and RIPK1 domain containing adaptor with death domain)
- TAF12 (TATA-box binding protein associated factor 12)
- LOC119877792 (26S proteasome regulatory subunit 10B)
